Gene set: Pustulosis of Palms and Soles
Species: Homo sapiens
Database: Enrichr library DisGeNET
Set type: genes associated with a disease
Resource: https://www.disgenet.org

Genes (66):
- AP1S3 (adaptor related protein complex 1 subunit sigma 3)
- APOE (apolipoprotein E)
- CAMP (cathelicidin antimicrobial peptide)
- CARD14 (caspase recruitment domain family member 14)
- CARM1 (coactivator associated arginine methyltransferase 1)
- CAT (catalase)
- CP (ceruloplasmin)
- CRP (C-reactive protein)
- CSF2 (colony stimulating factor 2)
- CSMD1 (CUB and Sushi multiple domains 1)
- CYP2S1 (cytochrome P450 family 2 subfamily S member 1)
- ERAP1 (endoplasmic reticulum aminopeptidase 1)
- FBXL19 (F-box and leucine rich repeat protein 19)
- GJB2 (gap junction protein beta 2)
- HCAR2 (hydroxycarboxylic acid receptor 2)
- HLA-C (major histocompatibility complex, class I, C)
- IFIH1 (interferon induced with helicase C domain 1)
- IFNLR1 (interferon lambda receptor 1)
- IL12B (interleukin 12B)
- IL13 (interleukin 13)
- IL17A (interleukin 17A)
- IL17D (interleukin 17D)
- IL19 (interleukin 19)
- IL1B (interleukin 1 beta)
- IL20 (interleukin 20)
- IL22 (interleukin 22)
- IL23A (interleukin 23 subunit alpha)
- IL23R (interleukin 23 receptor)
- IL24 (interleukin 24)
- IL36RN (interleukin 36 receptor antagonist)
- IL4 (interleukin 4)
- IL6 (interleukin 6)
- LCE3B (late cornified envelope 3B)
- LCE3C (late cornified envelope 3C)
- LCE3D (late cornified envelope 3D)
- MKI67 (marker of proliferation Ki-67)
- NFKBIA (NFKB inhibitor alpha)
- NOS2 (nitric oxide synthase 2)
- PCNA (proliferating cell nuclear antigen)
- PPARG (peroxisome proliferator activated receptor gamma)
- PTTG1 (PTTG1 regulator of sister chromatid separation, securin)
- REL (REL proto-oncogene, NF-kB subunit)
- REN (renin)
- RIGI (RNA sensor RIG-I)
- RNF114 (ring finger protein 114)
- RUNX3 (RUNX family transcription factor 3)
- S100A7 (S100 calcium binding protein A7)
- SERPINB8 (serpin family B member 8)
- SMAD7 (SMAD family member 7)
- SOD2 (superoxide dismutase 2)
- STAT3 (signal transducer and activator of transcription 3)
- TAGAP (T cell activation RhoGTPase activating protein)
- TGFA (transforming growth factor alpha)
- TNF (tumor necrosis factor)
- TNFAIP3 (TNF alpha induced protein 3)
- TNIP1 (TNFAIP3 interacting protein 1)
- TP53 (tumor protein p53)
- TRAF3IP2 (TRAF3 interacting protein 2)
- TYK2 (tyrosine kinase 2)
- TYMS (thymidylate synthetase)
- VEGFA (vascular endothelial growth factor A)
- VNN1 (vanin 1)
- VNN2 (vanin 2)
- VNN3P (vanin 3, pseudogene)
- ZC3H12C (zinc finger CCCH-type containing 12C)
- ZNF816 (zinc finger protein 816)
